# RO0504985-000

Organism: Homo sapiens
Source: Probes & Drugs

Targets (23):
- GSK3A (glycogen synthase kinase 3 alpha): inhibitor; biochemical pActivity 6.84
- CCNE1 (cyclin E1): biochemical pActivity 8.52
- CDK9 (cyclin dependent kinase 9): inhibitor; biochemical pActivity 5.79
- NUAK1 (NUAK family kinase 1): inhibitor; biochemical pActivity 7.3
- CAMK1G (calcium/calmodulin dependent protein kinase IG): inhibitor; biochemical pActivity 7.33
- BMP2K (BMP2 inducible kinase): inhibitor; biochemical pActivity 7.48
- AAK1 (AP2 associated kinase 1): inhibitor; biochemical pActivity 7.34
- MAPK10 (mitogen-activated protein kinase 10): inhibitor; biochemical pActivity 5.81
- CDK17 (cyclin dependent kinase 17): inhibitor; biochemical pActivity 5.69
- NTRK1 (neurotrophic receptor tyrosine kinase 1): inhibitor; biochemical pActivity 6.05
- GSK3B (glycogen synthase kinase 3 beta): inhibitor; biochemical pActivity 7.0
- JAK1 (Janus kinase 1): inhibitor; biochemical pActivity 5.95
- FLT4 (fms related receptor tyrosine kinase 4): inhibitor; biochemical pActivity 5.99
- PDGFRB (platelet derived growth factor receptor beta): inhibitor; biochemical pActivity 5.78
- CDK16 (cyclin dependent kinase 16): inhibitor; biochemical pActivity 6.16
- NUAK2 (NUAK family kinase 2): inhibitor; biochemical pActivity 5.83
- CDKL5 (cyclin dependent kinase like 5): inhibitor; biochemical pActivity 7.33
- CDK2 (cyclin dependent kinase 2): biochemical pActivity 8.52
- STK16 (serine/threonine kinase 16): inhibitor; biochemical pActivity 5.96
- CDK5 (cyclin dependent kinase 5): inhibitor; biochemical pActivity 5.83
- FLT3 (fms related receptor tyrosine kinase 3): inhibitor; biochemical pActivity 6.0
- MAPK9 (mitogen-activated protein kinase 9): inhibitor; biochemical pActivity 5.68
- TGFBR2 (transforming growth factor beta receptor 2): inhibitor; biochemical pActivity 5.85
